Organism: Homo sapiens
Source: Harmonizome dataset HuGE Navigator Gene-Phenotype Associations
Set type: phenotype
Association: gene-phenotype associations by automated GWAS curation
Measurement: genetic association by text-mining

Genes (38):
- MBL2 (mannose binding lectin 2)
- IL12B (interleukin 12B)
- CCR5 (C-C motif chemokine receptor 5)
- ACE (angiotensin I converting enzyme)
- IL1B (interleukin 1 beta)
- IL6 (interleukin 6)
- IL10 (interleukin 10)
- CCR2 (C-C motif chemokine receptor 2)
- HLA-C (major histocompatibility complex, class I, C)
- SLCO1B1 (solute carrier organic anion transporter family member 1B1)
- ACTC1 (actin alpha cardiac muscle 1)
- CXCL10 (C-X-C motif chemokine ligand 10)
- TIRAP (TIR domain containing adaptor protein)
- DDX39B (DExD-box helicase 39B)
- TNF (tumor necrosis factor)
- NFKBIL1 (NFKB inhibitor like 1)
- IFNG (interferon gamma)
- TLR5 (toll like receptor 5)
- CCL5 (C-C motif chemokine ligand 5)
- IL4 (interleukin 4)
- TLR2 (toll like receptor 2)
- HP (haptoglobin)
- LTA (lymphotoxin alpha)
- MASP2 (MBL associated serine protease 2)
- TLR9 (toll like receptor 9)
- CXCL8 (C-X-C motif chemokine ligand 8)
- PTPN22 (protein tyrosine phosphatase non-receptor type 22)
- HLA-DRB1 (major histocompatibility complex, class II, DR beta 1)
- CXCL9 (C-X-C motif chemokine ligand 9)
- HLA-B (major histocompatibility complex, class I, B)
- TLR4 (toll like receptor 4)
- TLR1 (toll like receptor 1)
- HLA-A (major histocompatibility complex, class I, A)
- IL1RN (interleukin 1 receptor antagonist)
- CCL2 (C-C motif chemokine ligand 2)
- IL4R (interleukin 4 receptor)
- SLC11A1 (solute carrier family 11 member 1)
- IL1A (interleukin 1 alpha)

Set: Chagas Cardiomyopathy
a form of cardiomyopathy that develops as a result of Chagas disease, an infection with the protozoan parasite Trypanosoma Cruzi (Experimental Factor Ontology, EFO_0005529)
